ZNF99 (zinc finger protein 99)
Homo sapiens, ChEA3 tissue library, brain

Content: genes co-expressed with the factor in samples of this tissue

Co-expressed genes (300):
RP4-742C19.12 LRRC74A SPCS2P3 UBR1 MRPL45P1 TPR KLHL12 RPN2 COX6B1P3 SPCS2 ZNF652 CDK5RAP2 CIAPIN1 TIPIN TAS1R3 HMGN2P7 FBXO45 RP4-800G7.1 MRPS23 NFRKB GSDMA RPL30P3 DMRTA2 FNDC7 LDHC
RP11-329A14.1 AP1S3 PCDHB9 ZNF665 RP11-34P13.15 NIPAL1 USP21 WDR64 APPBP2 AL049794.1 CLEC17A XKR5 GPX6 SAG TBX19 RPS3AP29 SPN CA5A CFAP97D1 KLK10 MTIF3 PTPN22 FAM228B GCM1 RP11-809N15.3
FGF17 NECTIN4 HMGXB4 TRIM73 CFAP107 CTRC C6orf132 CTD-2651B20.2 HSPE1 CABP4 KLRK1 TCF23 HMGB1P20 IKZF3 C4BPB TNFAIP8 PNLIPRP1 GSG1 MDM4 PARP15 KCNK6 TTC22 ACER1 LLNLR-285B5.1 IL2RA
AC005154.7 C5AR2 USHBP1 STRC MARCKSL1P2 ATP8B3 RP11-551L14.4 RP11-153M7.3 GALR1 FCN1 TRMT10B PINLYP CFAP221 TMEM154 KIF6 CHST5 CTCFL MTATP8P1 PCBD2 KCNG4 SLC25A45 ZNF726 RP1-217P22.2 WNT5B MTHFD2P1
IL21R ANKRD10 ANKRD44 CNKSR3 HERC2P8 SLC15A1 HERC2P5 ANKS4B CA6 TRAPPC3L PSMA6P2 TSLIG3C FBXO27 TRIM72 EID3 CCT4P2 TNFRSF9 NVL AC010287.1 SPATA6L CNTN6 RP11-307A17.2 PDE6A PRSS55 PTPRVP
FANCD2 KRT26 ZNF713 FBXO48 HTN1 PCDHA14 ADGRF1 TMEM236 BNIP3P37 GGT6 GCNT3 ATAD5 CASP2 AP003068.18 ZNF333 SCIN FCAR NIBAN3 MYL10 NFAM1 HBZP1 PTGIR SHISAL2A MRPS17P1 TLCD2
CLCN3P1 ZNF891 GYG2P1 F2RL3 EMP2 RP11-849H4.2 SH2D3A SLC9A4 OLA1P2 CTC-539A10.7 SACK1F LDHAL6CP RNASE10 ZNF557 RNF125 SIGLEC10 SLC25A16 PLIN5 HTR1D OTX2 RASGRP4 PIGR AMD1P4 RP11-749H20.3 CDH2
NPFFR1 TMEM40 ZNF969P RP11-286N22.8 NUGGC ARL17A CDKL1 CRACR2A RSRC1 SPIB CRX KLRD1 GHR CIROZ RAB17 OR6C66P SLC36A2 SLFN12L PAN3 KCNMB1 SLC51A PRR23C C4orf36 RP11-606M12.1 TMPRSS12
TRIM38 KRT42P ZNF442 SLC30A2 GUSBP3 MSANTD3-TMEFF1 ZNF517 EIF3EP2 ZNF716 ZNF77 TONSL OPA3 TMEM68 RP11-619A10.1 RP11-58E21.1 ACSM2A PTBP2 PKD1L2 PDK1 CYB5R5 SLC27A5 RP11-10O17.1 TRA2A TFAP2C CPM
FUT6 PGBD4 CNOT9 NANOG ZBTB25 ZNF554 CASP14 RP5-1000K24.2 ARPIN SYNE2 UGT1A1 IYD MAS1 PRRG4 STRN3 C1orf56 CCNB3P1 LGSN CTD-2554C21.2 PRDM14 TRIM59 HCAR1 KLC3 CD3G ZNF721
GRAMD4P3 HSD17B2 ACKR2 IGSF6 AC016712.1 GTF2IP7 MIXL1 MMS22L ATOSB RP11-586D19.1 Z97634.3 BCL2L15 RANBP17 RP11-15G8.1 LILRA2 MYLK3 CTD-2116N17.1 CTD-2206N4.4 CYP1A2 SCUBE3 CLEC4E SLC47A1 KIR3DX1 GLIPR1L2 INTS6
LILRA5 TMC2 REXO1L1P RP11-124L9.1 TOGARAM2 SLC5A4 MSH5 RDH16 PCLAF GLYATL1 MRLN ADGRE2 ZBTB10 ZNF66 STRADB KLHL33 ORC6 PTPN7 LYL1 ILDR1 RP11-113I24.1 AC009967.3 SCLY KCNA7 ZNF556
